# potassium ion leak channel activity

Organism: Rattus norvegicus
Source: Gene Ontology annotations
Aspect: molecular function
Evidence codes: IBA biological aspect of ancestor; IDA direct assay; IEA electronic annotation; ISO sequence orthology; ISS sequence or structural similarity

Enables the transport of a potassium ion across a membrane via a narrow pore channel that is open even in an unstimulated or 'resting' state.

Genes annotated directly (6):
- Kcnk1 (potassium two pore domain channel subfamily K member 1): enables, IDA PMID:19571146; ISS; IBA; IEA; 1 more
- Kcnk10 (potassium two pore domain channel subfamily K member 10): enables, ISS; IBA; ISO
- Kcnk2 (potassium two pore domain channel subfamily K member 2): enables, IDA PMID:11319556; IDA PMID:19571146; IDA PMID:26919430; IDA PMID:31630908; 2 more
- Kcnk3 (potassium two pore domain channel subfamily K member 3): enables, ISS; IBA; IEA; ISO
- Kcnk4 (potassium two pore domain channel subfamily K member 4): enables, IDA PMID:31630908; IBA; IEA; ISO
- Tmem175 (transmembrane protein 175): enables, ISS; IBA; IEA; ISO

Genes annotated directly: enables, IBA (8):
Kcnk12 Kcnk13 Kcnk15 Kcnk16 Kcnk18 Kcnk6 Kcnk7 Kcnk9

Identifier: GO:0022841
Parent terms: is a potassium channel activity; is a leak channel activity
